negative regulation of establishment of protein localization to telomere (GO:1904850)
Mus musculus, miEAA, GO Annotations indirect mature

microRNAs (1):
- mmu-miR-692
